GO term: negative regulation of cellular response to phosphate starvation
Species: Arabidopsis thaliana
Database: Gene Ontology annotations
Description: Any process that stops, prevents or reduces the frequency, rate or extent of cellular response to phosphate starvation.
Identifier: GO:0140256
Parent terms: is a negative regulation of response to nutrient levels; is a negative regulation of cellular process; is a regulation of cellular response to phosphate starvation
Regulates: negatively regulates cellular response to phosphate starvation
Aspect: biological process
Evidence codes: IEP expression pattern

Genes annotated directly (1):
- AT2G45630 (D-isomer specific 2-hydroxyacid dehydrogenase family protein): involved in, IEP PMID:38133662
